CSRP2BP
Homo sapiens, Harmonizome dataset NURSA Protein-Protein Interactions

CSRP2 binding protein. CSRP2 is a protein containing two LIM domains, which are double zinc finger motifs found in proteins of diverse function. CSRP2 and some related proteins are thought to act as protein adapters, bridging two or more proteins to form a larger protein complex. The protein encoded by this gene binds to one of the LIM domains of CSRP2 and contains an acetyltransferase domain. Although the encoded protein has been detected in the cytoplasm, it is predominantly a nuclear protein. Alternatively spliced transcript variants have been described. [provided by RefSeq, Jun 2011] (NCBI Entrez Gene Database, 57325)

Link: http://www.ncbi.nlm.nih.gov/gene/57325
Set type: interacting protein
Association: protein-protein associations by co-occurrence of proteins in complexes recovered using IP-MS
Measurement: protein complex by immuno-precipitation followed by mass spectrometry

Genes (1):
YEATS2
